tricarboxylic acid cycle
Schizosaccharomyces pombe, Gene Ontology annotations

A nearly universal metabolic pathway in which the acetyl group of acetyl coenzyme A is effectively oxidized to two CO2 and four pairs of electrons are transferred to coenzymes. The acetyl group combines with oxaloacetate to form citrate, which undergoes successive transformations to isocitrate, 2-oxoglutarate, succinyl-CoA, succinate, fumarate, malate, and oxaloacetate again, thus completing the cycle. In eukaryotes the tricarboxylic acid is confined to the mitochondria. See also glyoxylate cycle.

Identifier: GO:0006099
Synonyms: citric acid cycle; Krebs cycle; oxidative TCA cycle; TCA cycle
Parent terms: is a primary metabolic process; part of aerobic respiration
Aspect: biological process
Evidence codes: EXP inferred from experiment; IBA biological aspect of ancestor; IDA direct assay; IEA electronic annotation; IMP mutant phenotype; ISO sequence orthology; ISS sequence or structural similarity

Genes annotated directly (17):
- sdh3 (succinate dehydrogenase cytochrome B subunit): involved in, EXP PMID:37164017; IEA
- kgd2 (dihydrolipoyllysine-residue succinyltransferase): involved in, EXP PMID:37164017; IEA; IBA
- mdh1 (malate dehydrogenase): involved in, EXP PMID:37164017; IEA; IBA
- SPOM_SPAC16E8.17C (succinate-CoA ligase alpha subunit): involved in, EXP PMID:37164017; IBA; IEA
- idp1 (isocitrate dehydrogenase Idp1): involved in, IBA
- kgd4 (mitochondrial ribosomal protein Ymr1): involved in, ISO
- fum1 (fumarate hydratase): involved in, EXP PMID:37164017; IEA; IBA
- aco1 (aconitate hydratase): involved in, EXP PMID:37164017; IEA; IBA
- kgd1 (alpha-ketoglutarate dehydrogenase): involved in, IBA
- cit1 (citrate synthase Cit1): involved in, IDA PMID:20044953; EXP PMID:37164017; IEA; IBA
- lsc2 (succinate-CoA ligase beta subunit Lsc2): involved in, EXP PMID:37164017; IEA; IBA
- sdh1 (succinate dehydrogenase Sdh1): involved in, IEA; ISO
- aco2 (aconitase/ribosomal domain-containing protein): involved in, IEA
- sdh2 (succinate dehydrogenase iron-sulfur subunit protein): involved in, IEA; ISS
- tim18 (TIM22 inner membrane protein import complex and succinate dehydrogenase (SDH) anchor subunit Tim18): involved in, IBA; IEA
- idh1 (isocitrate dehydrogenase (NAD(+)) Idh1): involved in, EXP PMID:37164017; IMP PMID:7903653; IEA; IBA
- idh2 (isocitrate dehydrogenase (NAD(+)) Idh2): involved in, IMP PMID:7903653; IEA; IBA
